P2RY4 (Homo sapiens): relations recorded in MSigDB transcription factor motif sets

P2RY4 has its expression controlled by CEBPB; NF1; REPIN1; TFAP4.